mofetil
Homo sapiens, Harmonizome dataset GeneRIF Biological Term Annotations

Set type: biological term
Association: gene-biological term associations from literature-supported statements describing functions of genes
Measurement: association by literature curation

Genes (11):
ABCC2, CXCL10, CXCL9, CXCR3, IL2RA, IMPDH1, IMPDH2, MS4A1, UGT1A1, UGT1A9, UGT2B7
